RNA polymerase II CTD heptapeptide repeat S5 kinase activity
Mus musculus, Gene Ontology annotations

Catalysis of the reaction: ATP + RNA polymerase II large subunit CTD heptapeptide repeat (consensus YSPTSPS) = ADP + H+ + RNA polymerase II large subunit phosphoserine (position 5).

Identifier: GO:0140836
Synonyms: RNA polymerase II C-terminal domain S5 kinase activity
Parent terms: is a RNA polymerase II CTD heptapeptide repeat kinase activity
Aspect: molecular function
Evidence codes: IEA electronic annotation; ISO sequence orthology; ISS sequence or structural similarity

Genes annotated directly (2):
- Cdk11b (cyclin dependent kinase 11B): enables, ISS; ISO
- Cdk7 (cyclin dependent kinase 7): enables, ISS; IEA; ISO
